Gene group: ADP-ribosyltransferase family (ART)
Species: Homo sapiens
Database: HGNC gene groups
Description: References: PMID:12070318.
Identifier: HGNC group 2030

Members (6):
- ART2BP (ADP-ribosyltransferase 2B, pseudogene)
- ART4 (ADP-ribosyltransferase 4 (inactive) (Dombrock blood group))
- ART1 (ADP-ribosyltransferase 1)
- ART3 (ADP-ribosyltransferase 3 (inactive))
- ART5 (ADP-ribosyltransferase 5)
- ART2P (ADP-ribosyltransferase 2, pseudogene)
